# Cornelia de Lange syndrome 3

Organism: Rattus norvegicus
Source: Rat Genome Database disease ontology annotations
Evidence codes: ISO sequence orthology; ISS sequence or structural similarity

A Cornelia de Lange syndrome that has material basis in heterozygous mutation in the SMC3 gene on chromosome 10q25.2.

Genes annotated directly (1):
- Smc3 (structural maintenance of chromosomes 3): ISO from OMIM; ISO from ClinVar PMID:17273969; ISS from MouseDO

Identifier: DOID:0080507
Synonyms: CDLS3; Cornelia De Lange syndrome 3 with or without midline brain defects; SMC3-RELATED CONDITION
Parent terms: is a autosomal dominant disease; is a Cornelia de Lange syndrome
